Gene list: PMC9538974-JCB 202111137 TableS3.xlsx-AD16 EX527 Down Genes GO BP-Unnamed 106
Species: Homo sapiens
Database: Enrichr library Rummagene signatures
Study: PMC9538974
Set type: gene sets mined from supplementary tables of open-access papers
Resource: https://rummagene.com/

Labelled down (14):
ATP1A2, WWC1, SGCE, PISD, RUVBL1, SDC3, PBLD, RBX1, SORBS2, NFATC2, SSC5D, FARSB, COPS8, ACSL5
